Organism: Mus musculus (genes given as human orthologs)
Source: Harmonizome dataset Allen Brain Atlas Adult Mouse Brain Tissue Gene Expression Profiles
Set type: tissue
Association: gene-tissue associations by differential expression of gene across tissues
Measurement: gene expression by in situ hybridization

High expression (1098):
PXMP4, TAF1A, RIDA, PMS1, SLAIN2, CDC6, ALDH1A1, CD81, LOC100129520, NKAIN4, GYS1, HINT3, DNAAF11, MYOC, CPT1B, HOXD9, BPIFB6, STYXL1, PUF60, VWA1, PNPLA2, CST11, AHNAK, ABCC12, TBC1D23,
GUCY2C, CCDC83, ASF1B, SLC27A3, TTYH2, LBH, DNAJA3, HGD, MTRR, EFCAB5, SUV39H2, ZNF354A, GNB1L, NDUFA5, LRFN3, HMG20B, NEUROG3, TNFRSF17, KYAT1, F2, CD247, ZNF711, RBM12, MMP9, EVL,
VAV1, ANXA1, SPAG1, PPIH, LIX1, ARHGAP23, TMEM63A, TRIM50, LDOC1, FOXRED2, BLOC1S6, BICRA, CSHL1, ACTA1, SNU13, EXOSC3, GPX5, F13B, ATP1A2, RTN4IP1, DCDC2, LAMC1, BRDT, CATSPER3, UBE2G2,
ITSN1, EMC6, RBM17, BORA, STIM1, MYLK, CD200R1, TALDO1, NUDCD1, CXCL16, THBS1, SLC46A2, ARL8A, TBL3, BEND5, NDUFB4, SOFU1, PLD1, VILL, NUP42, IAPP, SNAPIN, SPATA19, APOE, CCL19,
ARSK, DENND1B, FOXA1, DPPA4, NKG7, TRIM39, NCOA2, OLFML3, ESCO2, LSM4, CPXM2, SLC7A5, ELL, KCND3, SARDH, POFUT3, RBPMS2, DET1, CRIPTO, NTMT1, NAT8, AP2S1, P2RY10, JADE1, FBXL4,
SYNJ1, GJA1, COL1A2, GK2, SCARB2, ALDH1L1, TFAP2C, PLOD1, FCHSD1, BPGM, LMTK3, MRPL21, ALG8, ASPN, CLSPN, PTGDS, MVP, RETSAT, TLCD4, C19orf81, FGL2, THBD, QKI, PHF14, ATP6V1H,
ETNK1, RRAGA, NEK5, RUBCNL, TMEM38B, KIF2C, CPLX4, BTF3L4, ARRDC5, ART4, RRP12, RIPK3, PAFAH2, RHOG, NDRG1, RNASE4, DDIT4L, PLA2G15, ALDH1A2, SLC6A3, SPARC, KATNIP, ADRB2, ELOVL6, PUM3,
ZFP42, FAM171A2, GALK1, TIPE1, EMILIN2, MARVELD2, SLAIN1, GGCX, SLC25A24, ZNF263, KASH5, STX12, CYP11A1, TREX1, PRDX1, CSRNP1, LAMA5, LUC7L, WFDC8, GFAP, TNNI3K, GOLT1B, KIN, PRICKLE3, EYA1,
FTCD, ARHGAP21, MDFI, VAMP8, SLC23A1, CEP170B, MAP2K4, CARHSP1, D2HGDH, CAVIN2, G3BP1, SPEM1, ELOVL3, SHROOM1, LITAF, RAB7B, ITIH5, BCS1L, SYMPK, CD209, TAPBP, FA2H, JAG1, HLA-DQA1, ATG7,
AGPAT4, CCL22, CFAP68, KRT25, GGT1, SERPINB1, LAIR1, MST1, C1orf198, RAD51, EN1, HMGCS2, HEMK2, CST3, ANKRD34B, NTSR1, PROP1, CFH, SLC25A12, ARHGEF10, FZR1, OPN1LW, XRCC4, ENO4, MGP,
HCK, PDE6D, UNG, TNK1, B3GNT8, SLC7A6, RAB8A, LOC102723903, UQCRQ, CD320, BMAL2, VAX2, HACL1, FOXF1, PGLYRP1, PRSS23, CHTF18, SPTY2D1, AIF1L, PIGN, CELA1, DNAJC24, KDF1, GARIN2, DAPK2,
BNIP2, AKR1B10, LETMD1, SUSD3, YTHDF2, IFFO2, CEACAM20, UGT2B28, GPR65, PLEKHG3, ACTC1, CDC42EP5, HTR3B, PHLDA1, RPS27L, ITIH2, ANGPTL7, RPS6KA6, ENOX2, DNAJC8, BCAN, KIF12, PABPC4L, KLKB1, ICAM4,
NUDT1, HHAT, PHTF2, TSLIG3C, TRPT1, CFTR, NME3, MAGEB16, LOC81691, PDGFB, OSBPL2, TRIM68, SLC28A2, UGT2A3, QPCT, TIMD4, SLC13A3, MOAP1, ERP44, TMEM184B, SOX10, GTF2A2, NMRK1, SELENOP, FAM199X,
P2RY2, NFYC, TMEM125, TRPC6, LENG1, GPR55, IGF2BP1, MGAT1, ARG1, NDE1, SPTLC1, GET3, ABHD4, FBLN1, CDX1, ENAM, SLC17A2, PHOSPHO2, NOX4, TESPA1, OMA1, LSM2, WSCD1, H3C15, YTHDF3,
SLC6A12, GFPT2, DCPH1, SMS, CHIC2, ARHGAP19, CD74, KATNBL1, GLTP, CNN1, CHAD, CCN2, INO80C, IL21, XIAP, NLRP6, RASSF2, KEL, BCO1, ASPDH, BSPRY, ALG9, SPACA3, FAABTP, ATP12A,
DMAP1, ISYNA1, SGCA, SBF1, FGFR1, BAIAP2L1, PHLDA2, TGM1, SIRT3, OR4M1, SLC44A1, C11orf86, VWF, NOTCH3, ZNF618, TRMT6, NFU1, WDR46, DES, FAM89B, FBXO32, NFX1, FGF3, RPS13, DUSP19,
ACSS2, MAPKAP1, AFP, CCNA1, SNX20, SYCN, TOE1, CHRNA5, TRAPPC2, CYP2E1, LPAR1, CDC42EP1, FMO1, P2RY12, IGF2, CNGB3, BIN1, RASIP1, NARF, SLAMF7, RBBP8, NRG4, MYPN, ADH7, LRRC14B,
DHRS7C, MATN1, ZBTB11, GFI1, GRHPR, SEC31A, NTN1, FOXS1, ITGB4, DUOXA1, RARS1, SLC10A4, CDKAL1, ALDH1L2, FABP12, AKAP10, ESPL1, TTLL12, OLIG2, FGF9, SCP2, SLC6A11, CREB5, MOBP, DAAM2,
OAS1, HOXC10, GOLGA7, OAT, SASS6, TMEM234, AEBP1, LRG1, MAGEA10, CCDC63, NFKB2, ARRDC1, CYP39A1, CCNB1, MRPS35, FAM217A, PAF1, KLHL7, ZC3HAV1, SYTL4, GRK1, IL2RG, FCRL5, GTF2H1, C1QTNF2,
AIRE, EMP3, OR5A1, SPRYD3, HEPACAM2, MPV17L2, GFI1B, FXYD5, RALGDS, MRPL43, SPP1, KDM2B, GRN, ARMCX2, IL13RA1, IL13RA2, TP53I13, ZNF2, ECH1, MAGEA11, ZNF276, SERPING1, CRX, NPHP1, SMARCA4,
TMEM97, SURF6, PLD2, PAPLN, TNFRSF11B, EIF3A, DDI2, GNMT, DAPP1, AMACR, MPPE1, FGD6, USP50, GALNT5, CLDN11, MIMS1, MYO1C, ANGPTL3, CBR1, MEF2B, ADAMTSL5, VIM, PHPT1, PROKR2, NAPRT,
FBLIM1, C8orf33, CSNK1E, CXCL12, EAF2, ARHGDIB, FMOD, GJC3, PARP12, HOXC11, C1GALT1, LOC728637, KCNA10, SKIDA1, TMEM11, SLC51A, C19orf53, CCDC106, PLA1A, SLCO1A2, BRI3BP, SHKBP1, SULT1C3, DYDC1, EMCN,
RFC4, KRT14, PADI6, MUC20, LTB4R, PLLP, ETFDH, TNFRSF14, TUBB2A, SLC6A13, CXCL17, SERINC3, GFRA1, RANBP17, YIPF7, TARS1, SAA2-SAA4, PPCDC, ZNF707, BCL2L10, CDCA7, UPK3B, ATP1B3, XIRP2, TSPO2,
PAICS, EBP, MORN5, CMTM5, PRR5, SBNO2, POU2F3, ARL6IP1, STAT6, TMEM100, PRR5L, ORMDL3, PSAT1, NAB2, GSTA3, PRELP, PPRC1, CANT1, MED30, TTC23L, TIMP3, ANKRD49, REEP4, MRPS21, NPC1L1,
PSKH1, CA3, MCAM, EFEMP2, P2RX3, HES6, LAP3, P2RY13, NMUR1, ITGB3BP, MTMR9, HEXB, FCGRT, PLA2G4B, GPR142, ARID4A, CACNA2D2, TDRD3, SPRR3, MTARC1, AQP4, AAAS, EIF3L, ZFYVE19, EIF4A1,
SDSL, MAGI3, OARD1, KIF18A, HAUS8, SH3BP2, MTMR10, HSD17B2, TMEM143, CYP1B1, PACS2, C19orf25, SLC26A6, UNC13C, RNF139, LSM12, SLC45A1, LOXL3, DDHD1, MYL9, TMOD2, FBXO2, IFRD2, PELI2, BGN,
LDLRAP1, SFTPD, ARL9, NANP, ITLN1, PLEKHO2, CA14, EDN3, ESRP1, CSRP1, GTPBP10, MFSD6, GPSM1, CHRNB3, ZNF334, PICALM, BMP15, NDRG2, ALG14, ACTA2, ALS2CL, TMEM17, PDZK1IP1, SFT2D2, SSC4D,
AREG, TMEM161B, JUN, TPPP3, PSMG2, METTL18, RGS1, CDH23, ARMCX6, ISL2, APP, SPMIP5, CWC15, GYS2, CCDC51, PTTG1, CLRN3, HYCC2, MYLIP, CCDC6, NFIL3, LRRC3B, ACTG2, FANK1, ANKRD61,
SYNGR2, ALDH3A1, C2, MYRF, LSM10, VWCE, CASKIN2, PPP4C, MBP, MFSD6L, TMEM65, PSMG3, PLA2G10, UTS2R, FN1, IARS2, ZNG1A, MYL6, SERPINI2, CRISPLD2, FGFR4, THEM5, MACROH2A2, LYSMD3, PIGY,
CCS, CERS3, IGFBP3, VSTM4, SLC2A1, P3H1, EPN2, COPE, RFK, ZDHHC19, SAYSD1, SPCS2, ADAMTSL4, CCDC22, FETUB, USP6NL, PHF23, DIP2B, CLEC4M, PLET1, USP1, EXD1, NADSYN1, JAML, PPP4R1,
ARF6, GPT, MOSPD1, TMEM132C, COL1A1, NAPEPLD, SLC10A3, CAV1, RAP1GAP2, FARS2, NLRX1, MEPCE, BTN2A2, DPF2, UCP1, LDHC, RSBN1L, DERA, NAGA, SGCE, PARM1, PACRGL, TCTA, NLRP5, LYZ,
COPZ2, DMTF1, LYZL4, CCN5, IL31RA, SLC7A2, SMPD2, PDGFRB, FKBP11, ZBTB41, FNDC3A, AK3, FHL5, TESMIN, LMBR1L, DYNC1H1, POLE3, SLC34A2, CCRL2, PUDP, KLHDC8A, BTK, COLEC12, ICOS, FANCB,
ADHFE1, ZNF558, LMLN, S100A14, CHRNB1, STK11IP, PPM1D, PROC, TXNDC16, SLC19A3, CD248, PRMT2IP, DDX56, LEFTY2, NUDT2, NDC1, RNF40, VARS1, TUBB4A, TMEM242, ZMAT5, LAMB2, IL17RB, DDC, BCAT2,
WIPI1, GIMAP6, RPAP2, BET1, TMEM253, FLT4, FZD5, SPON2, RNF213, RAB13, TXNRD2, P3H4, KRT26, CHRM5, GLUL, BCL3, FABP5, IGF2BP3, PRDX2, SLC15A2, C2orf76, METTL21A, MANBA, NDUFAB1, NUPR1,
CPA1, TAS2R60, PCMTD1, ACCS, TAGLN3, CCNB2, CST7, ORC1, S100A16, NOP9, POLD2, KCNJ8, LMO2, MRPL32, PITX1, ZBP1, PCDHGA6, CKAP2L, ACTL7B, SYPL1, AVPR2, SH2D1B, SMU1, NOX3, RNF34,
IGFBP2, DCTN2, GATM, MACROD1, WNK1, ALOX5AP, IDNK, PMP22, PARVG, RIOK2, PTDSS2, TRAPPC6B, GNGT2, GPAT2, HOXB13, GOLT1A, FMO2, MRPS22, FBP2, CLRN1, ACTB, CPNE1, PABPC4, NIPSNAP3A, RNF13,
PIGF, MTHFD2, GIN1, TMBIM6, SLC26A11, PABPC5, FEZ2, COL9A1, RAC2, CCNE2, ERAP1, LRRC69, HOOK2, AADAT, SMOC1, CLDN18, SLC16A1, SDC4, SIRT5, CDC20, DDO, DEPTOR, CCR10, SPACA1, COMMD8,
MCM5, TMC6, XXYLT1, FGFR2, CFAP70, SLC16A3, SEMA6D, IFITM3, TIMM9, ODAM, PLEKHF1, AZGP1, MSLN, HECA, FPGS, ANGEL2, ZPR1, LCK, POU2AF2, PAH, SERPINE1, INHBC, PAN3, CES4A, CNDP2,
AIMP2, GNG11, SPEF1, LEO1, IRGC, KIFC1, GCGR, PRMT6, REEP5, IFIT1B, CMTM8, MCM8, EFCAB14, FRMD4B, UACA, TIMM50, OR52B4, NOC3L, TRIM7, PLEK2, PP2D1, EGFL8, KIF17, GUSB, ARHGAP4,
A3GALT2, RHEBL1, C1S, LINS1, ZNF780B, CHD4, MFAP5, TRAM1, POLA1, MFNG, ABCA12, CCN4, OMG, SET, VTN, SNRPB2, ZFP91, MT-ND3, MAPK9, C3, CD300LD, POU2AF1, CNTD1, CST6, CDX4,
ESAM, FGFBP1, NCSTN, PTGER2, ADH1C, NDNF, PTS, LOC100129361, CD226, ABHD14B, JUND, MED7, N4BP3, PRKAB1, SS18L2, PALLD, CREB3L1, TLR2, LRRC71, ZNF627, CDC50B, TGS1, TINAGL1, CHRNA4, IFNAR1,
DBT, CTSS, ELAVL2, TNN, NAT1, RABEPK, ALPG, ALKBH3, NR1H3, FGB, BCL6, PRDM9, CLTA, DNAAF5, SLC4A9, LEFTY1, MEX3A, BLTP2, METTL14, TFPI, TFB1M, OSR1, NDUFV3, PRIMPOL, TAS2R40,
VANGL2, CILK1, GPN3, NKAIN1, CIDEB, DIABLO, BTN1A1, LRIG1, ZCCHC24, PLAC1, MIEN1, ATG4A, TSPAN8, SLC2A5, ABCA1, PDZK1, MAN2B1, PGD, CPVL, AKR1B1, OSBPL11, CEP41, OR51E1, MBD4, OR4Q3,
CREB3L3, HLCS, SLC18A2, SLC7A6OS, COLGALT2, ARPC1B, PGLYRP2, NUBP1, SLC25A32, PILRA, CD86, CCL21, DRG1, ACER2, SHCBP1L, CHRNA10, WDR27, DPM3, HMGCL, ZNF275, CHIA, BUD23, BIK

Low expression (502):
PRSS21 ZNF274 MAP3K14 SLCO6A1 DYNC2I1 FRAS1 MDGA2 EGLN1 SHC4 DGKD DUSP18 SPRED2 CRADD FER1L5 MYO9B HBEGF QSOX2 MYCL TMEM44 CENPP FKTN NRCAM KCNK7 TBL1X REV3L
ZBTB2 NPVF GPR35 PLK5 TMEM114 UHRF2 SERGEF SPIB PPP3CA TRIM11 CACNA2D4 LIPT2 BAZ1A THRB IFT46 ZDHHC21 INS ZNF804A ERICH3 TRIO GAS2L3 FBXO36 HSF1 NLRP12 TM2D2
HIF1AN DOCK3 PRDM10 NTAQ1 VSIG10L HIGD1C TRPV2 CUEDC1 CLDN23 TBK1 TOMM34 RUVBL1 PIGX DTWD1 RTL5 RBMX GNA14 USP36 L3MBTL3 GOLGA7B REG1B SNX33 GREM2 SUMO3 TOPORS
GON4L ZRANB3 MTHFS RAPGEF4 CDK6 DPY19L1 EGR4 CSPP1 HOXC9 GAB3 HCN1 OR6K2 DENND4C SLC7A7 CPSF4 SRSF7 TTLL10 SRCAP FRRS1L SLC40A1 TTLL8 SLC9A4 EEF2KMT PRPF38B TLE4
HPS1 PHC3 CDK12 ZSCAN26 AMT YIPF3 ZNF488 TNFAIP8 RFTN2 SNRPD1 ZNF771 BCORL1 PKP2 ITPA CYLD ATP9B STRA8 NRG3 SF3B1 DSG2 LRFN2 DAGLA CPA3 KCNJ4 PCDHGA2
MSH6 SLC35F3 PRRG3 HUS1B SDHB QTRT1 KSR1 GLIPR2 BBX DBX2 LRRIQ1 PPT1 ORC2 ADRM1 HUWE1 SLX4IP KRT84 MPHOSPH10 ZNF800 RALGAPB GSTM2 OPHN1 OCIAD2 SLC25A46 ARHGAP20
AOPEP TMEM41A IRF5 RPS6KA2 TRHDE RUNX1 CTBP2 NECTIN1 LYPD5 ZNF729 OGFRL1 ABTB1 TIAM1 FCGR1A LOC102288414 PRICKLE1 SDF2L1 PDP1 SETDB1 ZNF787 IFT88 GPATCH2L GMEB1 DLG5 SYNJ2BP
RELN PPIL1 DDX6 STYXL2 GDPD1 IFIT2 PCDHGA3 OTOF COL23A1 NEK3 CKLF SLC39A9 NSMCE4A GNPTAB RPRM SMAD4 MGA FBXO42 TRMT61A SH3GL1 TBC1D21 ACSL4 PPP1R15B RNF111 ADNP
VMAC DCTN1 CDH2 SPHK2 PPP1R35 NDUFA1 C7orf25 CRMP1 UMODL1 FAAP20 IGF2R RNASE11 SYCP1 CUZD1 SYDE2 SHANK2 MAPK10 GANAB GCFC2 COQ9 ZBTB21 AMN1 MCM7 TRIM71 ALLC
TOMM70 PRKX ZNF416 CRTAM HIVEP2 RBM7 EFCC1 GOLGA2 C8orf34 MSL2 CEP126 TRIM9 ADAM21 RHBDL3 LRRTM1 GAL3ST2 ENDOU TRAT1 NPPC RBM15 PEX11B BBS1 ELL2 SH3RF1 RAB28
DHX16 CREB1 ANGPTL1 FAM229B MAP4K1 SEC24D STOX2 DMXL1 TBP ST8SIA4 TUBGCP4 PIK3CB RNF19B ZDHHC14 DOT1L ITGA6 MFSD11 NPAT TP73 OXNAD1 ZNF454 SLC35E4 CRK RALGPS1 DYDC2
ACAP3 LBR NOCT CMIP CLOCK GEN1 KCNH7 SLC43A3 SYNDIG1 RTF1 HGS CDK5R1 SPATA20 NDST2 TRIP6 CDH7 SLC22A23 DGKE HUNK ING2 PEX11A SLC12A6 TOX SENP1 UVSSA
TESK1 ARL4A HPS4 IFI44L TAPT1 THSD7B UNC5C FAM227A WNT7A ATP13A1 SLF1 EMC7 CBL NPRL3 KLF9 HIRA RHOT1 PAG1 SMC3 EPHX4 SUPT4H1 CDHR4 GUCY1A2 LHX1 SNRNP200
PLPBP MED10 MRPL57 TANC2 LRRC19 WDR54 KAT7 SLC12A4 C1GALT1C1 CDH12 CBR4 ARMC10 NWD1 UBTF CTNNA2 FAM120B RRM1 MAFB GRB14 CEMIP2 CHD8 PARN LARGE1 YWHAZ DPEP3
USP7 COG7 DNMT1 GPR19 SP4 KLHL26 DLG2 ZC3H11A FIBCD1 ZNF616 KIRREL3 ABLIM1 SCRN1 UBE2E1 PAK1IP1 SF3A3 GALNT14 RAPGEF2 FEN1 EMC10 GARNL3 TDO2 ERC1 RBFOX1 MTMR3
MAP3K12 WDR17 TMTC1 ARHGAP32 ZC3H14 ZSCAN30 CKAP2 KRT82 ATP5PB RAB26 KMT2C USP28 TMEM260 KANSL1L PRKAG1 SNTG1 ELAVL1 RWDD2A AR SFMBT1 PNMA3 RILP ZNF585A SERAC1 SMG6
LMNB1 PLCB2 MINDY1 STPG3 CIAO2A CFL1 KDM2A CHRM1 NUP85 FMR1 TICAM2 PEX10 ZNF316 PLAC8L1 SETD2 RXRG OAZ3 KLHL3 AKAP13 MRPL48 NADK KIF27 CPB1 MIER3 USP40
NELL2 ATF1 DARS1 FLVCR1 ATP1A1 ARL16 ARHGAP5 PGK2 ECSCR AVEN TPD52L2 MAP3K2 IL18RAP NSD1 ROCK2 TIMM13 KLF13 AXIN2 NPY2R FDXR FAM220A ZDHHC7 FAM228B PCDHGA1 OSBPL8
PDAP1 PHF3 ACTR1B ZBTB46 PCDHA11 GIPR RMP64 NRG2 AMIGO3 TRMT44 RUNX3 ADGRG4 DSCAML1 FNDC3B UBA2 SMPD3 ZNF292 ABI2 NUDT5 TBX4 RCL1 GRB2 ZFP41 CAMK2B MYRFL
TRAPPC8 PTPRR C2CD5 NHS RAB10 C4orf50 GPN1 PREPL EIF4EBP3 CASP16P ZNF445 PALM2AKAP2 PGBD1 GPBP1L1 MFSD12 ARHGAP42 WFIKKN1 WDR82 TSACC TAB2 MED4 SST ZNF354C EXOC5 NAA50
OMD SGIP1

Gene list: superficial stratum of isBI
